Organism: Mus musculus
Source: miEAA, miRWalk GO mature

microRNAs (2):
mmu-miR-223-3p, mmu-miR-297a-5p

microRNA set: GO0030289 protein phosphatase 4 complex
